AMPA glutamate receptor clustering
Homo sapiens, Gene Ontology annotations

The glutamate receptor clustering process in which alpha-amino-3-hydroxy-5-methyl-4-isoxazole propionate (AMPA) receptors are localized to distinct domains in the cell membrane.

Identifier: GO:0097113
Synonyms: alpha-amino-3-hydroxy-5-methyl-4-isoxazole propionate selective glutamate receptor clustering; AMPA receptor clustering
Parent terms: is a glutamate receptor clustering; part of postsynaptic membrane organization
Aspect: biological process
Evidence codes: IBA biological aspect of ancestor; IDA direct assay; ISS sequence or structural similarity; TAS traceable author statement

Genes annotated directly (4):
- SHANK3 (SH3 and multiple ankyrin repeat domains 3): involved in, ISS
- APOE (apolipoprotein E): acts upstream of or within positive effect, IDA (part of positive regulation of dendritic spine development) PMID:24328732
- NLGN1 (neuroligin 1): involved in, ISS
- DLG4 (discs large MAGUK scaffold protein 4): involved in, TAS PMID:19914352; ISS; IBA
